# carbohydrate derivative binding

Organism: Macaca mulatta
Source: Gene Ontology annotations
Aspect: molecular function
Further genes annotated only to more specific terms: 1801
Evidence codes: IBA biological aspect of ancestor; IEA electronic annotation

Binding to a carbohydrate derivative.

Genes annotated directly (3):
- FCN2 (ficolin 2): enables, IBA
- LOC712405: enables, IBA
- FCN3 (ficolin 3): enables, IBA; IEA

Genes annotated directly: enables, IEA (8):
- CLEC4G (C-type lectin domain family 4 member G)
- GCKR (glucokinase regulator)
- GFPT1 (glutamine--fructose-6-phosphate transaminase 1)
- GFPT2 (glutamine-fructose-6-phosphate transaminase 2)
- GPI (glucose-6-phosphate isomerase)
- NOD2 (nucleotide binding oligomerization domain containing 2)
- pgi
- TREM2 (triggering receptor expressed on myeloid cells 2)

Identifier: GO:0097367
Parent terms: is a binding
Child terms with annotated genes: lipopolysaccharide binding (31); nucleoside binding (6); glycosaminoglycan binding (137); chitin binding (9); galactoside binding (4); muramyl dipeptide binding (1); ribonucleotide binding (1578); purine deoxyribonucleotide binding (1); pyrimidine deoxyribonucleotide binding (1); sialic acid binding (13); lysophosphatidic acid binding (7); proteoglycan binding (25); glycolipid binding (17); fructose-6-phosphate binding (4); lipoteichoic acid binding (5); ADP-D-ribose binding (2); poly-ADP-D-ribose binding (5)
